# PMC5189935-pmed.1002201.s013.xlsx-HR-HER2- Amplification-20P12 2 ERBB2

Organism: Homo sapiens
Source: Enrichr library Rummagene kinases
Set type: gene sets mined from supplementary tables of open-access papers
Resource: https://rummagene.com/

Genes (11):
ANKEF1, BTBD3, JAG1, LAMP5, MKKS, PAK5, PLCB1, PLCB4, SLX4IP, SNAP25, SPTLC3

Study: PMC5189935
